Gene set: captax
Species: Homo sapiens
Database: Harmonizome dataset CTD Gene-Chemical Interactions
Link: http://ctdbase.org/detail.go?type=chem&acc=C005563
Set type: chemical
Association: gene-chemical associations by manual literature curation
Measurement: association by literature curation

Genes (10):
- IL2 (interleukin 2)
- CXCL2 (C-X-C motif chemokine ligand 2)
- IFNG (interferon gamma)
- IL6 (interleukin 6)
- ENPP2 (ectonucleotide pyrophosphatase/phosphodiesterase 2)
- CCL4 (C-C motif chemokine ligand 4)
- TPO (thyroid peroxidase)
- CD86 (CD86 molecule)
- MMP9 (matrix metallopeptidase 9)
- IL1A (interleukin 1 alpha)
